Organism: Homo sapiens
Source: Enrichr library Rummagene kinases
Set type: gene sets mined from supplementary tables of open-access papers
Resource: https://rummagene.com/

Genes (55):
ACACB, ACADVL, ACBD7, ACOT7, ACP6, ACSL4, ACSM3, AGPAT5, ALOX5, ARSG, B4GALNT1, BCHE, CYP1B1, DHCR24, DHCR7, EBP, ECI1, ELOVL6, ENPP6, ESYT1, FABP5, FABP5P3, FADS1, FADS2, FDFT1,
GPX4, HELZ2, HMGCR, HMGCS1, HSD17B8, LPGAT1, LSS, LTA4H, MFSD2A, MID1IP1, MTMR10, MVD, NSDHL, OSBPL9, PGS1, PHYH, PIK3C3, PIK3CG, PIK3R3, PIP5K1B, PLAAT3, PLEKHA1, PRKD2, PTGER2, SBF1,
SCD, SMPD3, SREBF1, SYNJ2, TEAD4

Set: PMC6621974-Table 4.xlsx-Sheet1-Table S4 Genes Related To Lipid And Steroid Signaling Altered In MEC1 JVM2 Or ATR
Study: PMC6621974
